# L-alanine transport

Organism: Bos taurus
Source: Gene Ontology annotations
Aspect: biological process
Evidence codes: IBA biological aspect of ancestor; IEA electronic annotation; ISS sequence or structural similarity

The directed movement of L-alanine, the L-enantiomer of 2-aminopropanoic acid, into, out of or within a cell, or between cells, by means of some agent such as a transporter or pore.

Genes annotated directly (5):
- SLC36A4 (solute carrier family 36 member 4): involved in, IEA
- SLC36A2 (solute carrier family 36 member 2): involved in, IBA
- SLC1A4 (solute carrier family 1 member 4): involved in, IEA
- SFXN1 (sideroflexin 1): involved in, ISS
- SLC36A1 (solute carrier family 36 member 1): involved in, IEA

Identifier: GO:0015808
Parent terms: is a L-amino acid transport; is a alanine transport
